# traversing start control point of mitotic cell cycle

Organism: Gallus gallus
Source: Gene Ontology annotations
Aspect: biological process
Evidence codes: IBA biological aspect of ancestor

A cell cycle process by which a cell commits to entering S phase via a positive feedback mechanism between the regulation of transcription and G1 CDK activity.

Genes annotated directly (1):
- MTBP (MDM2 binding protein): involved in, IBA

Identifier: GO:0007089
Parent terms: is a positive regulation of G1/S transition of mitotic cell cycle
